Relations of Homo sapiens AZGP1 in curated interaction databases, through Pathway Commons

AZGP1 interacts with ABCC1 (BioGRID) [PMID 21988832]; ACE2 (BioGRID) [PMID 36057605]; ACP3 (BioGRID) [PMID 24981860]; ALDH3A1 (BioGRID) [PMID 33961781]; AMTN (BioGRID) [PMID 33961781]; ANXA2 (BioGRID) [PMID 24981860]; ARG1 (BioGRID) [PMID 24981860]; ARHGAP23 (IntAct/BioGRID) [PMID 32203420]; ARHGEF40 (IntAct/BioGRID) [PMID 32203420]; ASCC1 (BioGRID) [PMID 33961781]; ATG9A (BioGRID) [PMID 34369648]; ATP11C (BioGRID) [PMID 33961781]; ATP2B2 (IntAct/BioGRID) [PMID 28514442, 33961781]; ATP6AP2 (BioGRID) [PMID 33961781]; BIRC3 (BioGRID) [PMID 30948266]; CASP14 (BioGRID) [PMID 24981860]; CCNC (BioGRID) [PMID 33961781]; CCR1 (BioGRID) [PMID 33961781]; CD274 (BioGRID) [PMID 32941674]; CDK19 (IntAct/BioGRID) [PMID 23602568]; CDK2 (BioGRID) [PMID 21319273]; CDK5RAP2 (IntAct) [PMID 35709258]; CEP63 (IntAct) [PMID 35709258]; CHD4 (BioGRID) [PMID 28977666]; CSNK2A2 (BioGRID) [PMID 35271311].
AZGP1 interacts with CUL7 (BioGRID) [PMID 31343991]; CYLD (BioGRID) [PMID 27591049]; DAG1 (IntAct) [PMID 30914516]; DDX24 (BioGRID) [PMID 35864588]; DDX31 (IntAct/BioGRID) [PMID 28514442, 33961781]; DDX39B (BioGRID) [PMID 32989256]; DET1 (BioGRID) [PMID 33961781]; DNAJC9 (BioGRID) [PMID 35271311]; DSC1 (BioGRID) [PMID 24981860]; EBF2 (BioGRID) [PMID 33961781]; ECH1 (IntAct) [PMID 29426014]; ECI2 (IntAct) [PMID 29426014]; ECSIT (BioGRID) [PMID 33961781]; EFEMP1 (IntAct/BioGRID) [PMID 28514442, 33961781]; ERCC3 (BioGRID) [PMID 33961781]; EZH2 (BioGRID) [PMID 36517590]; FANCD2 (BioGRID) [PMID 31180492]; FANCG (BioGRID) [PMID 33961781]; FKBP14 (BioGRID) [PMID 33961781]; FNDC3A (BioGRID) [PMID 32963011]; FNDC5 (BioGRID) [PMID 33961781]; FOXO1 (BioGRID) [PMID 36964488]; FTH1 (BioGRID) [PMID 33961781]; GABARAPL2 (IntAct) [PMID 20562859]; GABPA (BioGRID) [PMID 33961781].
AZGP1 interacts with GALNT9 (BioGRID) [PMID 33961781]; GJB5 (BioGRID) [PMID 33961781]; GK (IntAct/BioGRID) [PMID 28514442]; GNG8 (BioGRID) [PMID 33961781]; GTPBP4 (BioGRID) [PMID 24778252]; HAT1 (IntAct/BioGRID) [PMID 24981860]; HPX (BioGRID) [PMID 24981860]; HSPA1A (BioGRID) [PMID 32687490]; HSPA1B (BioGRID) [PMID 32687490]; HSPA7 (BioGRID) [PMID 32687490]; HSPA8 (BioGRID) [PMID 32687490]; IFNA4 (BioGRID) [PMID 33961781]; IFT88 (IntAct) [PMID 27173435]; ITGAV (HPRD) [PMID 9813179]; ITLN2 (BioGRID) [PMID 33961781]; KIF14 (BioGRID) [PMID 31586073]; KLK3 (BioGRID) [PMID 24981860]; KPLCE (BioGRID) [PMID 24981860]; KPRP (BioGRID) [PMID 24981860]; LCN1 (BioGRID) [PMID 24981860]; LORICRIN (BioGRID) [PMID 24981860]; LOXL2 (BioGRID) [PMID 31409639]; LRRK2 (IntAct) [PMID 31046837]; MBD4 (BioGRID) [PMID 33961781]; MCM2 (BioGRID) [PMID 25963833].
AZGP1 interacts with MCM5 (BioGRID) [PMID 25963833]; MLH1 (BioGRID) [PMID 33961781]; MMRN1 (BioGRID) [PMID 33961781]; MSMB (BioGRID) [PMID 24981860]; MYC (BioGRID) [PMID 29467282, 36424410]; MYCBPAP (BioGRID) [PMID 33961781]; NFKB1 (IntAct) [PMID 25609649]; NIPBL (BioGRID) [PMID 31010829]; NLRP7 (BioGRID) [PMID 33838681]; NMRAL1 (BioGRID) [PMID 31796584]; NSD2 (IntAct/BioGRID) [PMID 24981860]; NUCKS1 (BioGRID) [PMID 35271311]; NUDT3 (BioGRID) [PMID 33961781]; NUF2 (BioGRID) [PMID 21988832]; ORM1 (BioGRID) [PMID 24981860]; PATJ (IntAct) [PMID 28514442]; PDLIM7 (IntAct) [PMID 28514442]; PHAF1 (IntAct/BioGRID) [PMID 28514442, 33961781]; PHF8 (BioGRID) [PMID 33961781]; PI4KAP1 (BioGRID) [PMID 33961781]; PML (BioGRID) [PMID 34795231]; POC5 (IntAct) [PMID 30845169]; PPP2R5A (BioGRID) [PMID 33961781]; PRKX (BioGRID) [PMID 33961781]; PRNP (IntAct) [PMID 28671123].
AZGP1 interacts with PRR4 (BioGRID) [PMID 24981860]; PRSS16 (BioGRID) [PMID 33961781]; PSMB10 (BioGRID) [PMID 35271311]; RASSF10 (IntAct/BioGRID) [PMID 24366813]; RASSF9 (IntAct/BioGRID) [PMID 24366813]; RECQL4 (BioGRID) [PMID 29229926]; RIPPLY3 (BioGRID) [PMID 33961781]; RNF8 (BioGRID) [PMID 35831895]; RPS19BP1 (BioGRID) [PMID 33961781]; S100A8 (BioGRID) [PMID 24981860]; SARAF (BioGRID) [PMID 33961781]; SCGB1D1 (BioGRID) [PMID 33961781]; SEH1L (BioGRID) [PMID 24981860]; SEMG1 (BioGRID) [PMID 24981860]; SEMG2 (BioGRID) [PMID 24981860]; SERPINA1 (BioGRID) [PMID 24981860]; SERPINB12 (BioGRID) [PMID 24981860]; SERPINB3 (BioGRID) [PMID 24981860]; SH2D3A (BioGRID) [PMID 33961781]; SHBG (BioGRID) [PMID 15862967]; SMC3 (BioGRID) [PMID 31010829]; SOX2 (BioGRID) [PMID 34732716]; SPRR2E (BioGRID) [PMID 24981860]; ST7 (BioGRID) [PMID 33961781]; STATH (BioGRID) [PMID 24981860].
AZGP1 interacts with STK4 (IntAct) [PMID 23386615]; STX17 (BioGRID) [PMID 33961781]; SYDE1 (BioGRID) [PMID 32203420]; TAF15 (BioGRID) [PMID 29884807]; TAGLN (IntAct) [PMID 32774160]; TBC1D22B (IntAct/BioGRID) [PMID 28514442, 33961781]; TDRKH (IntAct/BioGRID) [PMID 24981860]; TEFM (BioGRID) [PMID 33961781]; TET2 (BioGRID) [PMID 29735542]; TIFAB (IntAct) [PMID 32101751]; TIMM10 (BioGRID) [PMID 33961781]; TMEM176B (BioGRID) [PMID 33961781]; TNIP1 (BioGRID) [PMID 36898370]; TP53 (BioGRID) [PMID 32807901]; TRIM25 (BioGRID) [PMID 29117863]; TSPAN6 (BioGRID) [PMID 33961781]; UBQLN2 (IntAct/BioGRID) [PMID 30442662, 32296183]; USP53 (IntAct/BioGRID) [PMID 19615732]; VWA3B (BioGRID) [PMID 33961781]; ZC3H18 (BioGRID) [PMID 29298432]; ZIC1 (IntAct/BioGRID) [PMID 28514442, 33961781]; ZNF154 (BioGRID) [PMID 33961781]; ZNF550 (BioGRID) [PMID 33961781]; ZNF598 (BioGRID) [PMID 28685749]; ZYX (BioGRID) [PMID 35271311].
AZGP1 is in a complex with PIP (CORUM) [PMID 18563756].